# Abnormality of the ribs

Organism: Homo sapiens
Source: Enrichr library DisGeNET
Set type: genes associated with a disease
Resource: https://www.disgenet.org

Genes (50):
- CDC6 (cell division cycle 6)
- LRP5 (LDL receptor related protein 5)
- CHRM3 (cholinergic receptor muscarinic 3)
- MBTPS2 (membrane bound transcription factor peptidase, site 2)
- IFT140 (intraflagellar transport 140)
- SNX10 (sorting nexin 10)
- CDC45 (cell division cycle 45)
- DYNC2I1 (dynein 2 intermediate chain 1)
- FLNA (filamin A)
- ORC1 (origin recognition complex subunit 1)
- P4HB (prolyl 4-hydroxylase subunit beta)
- WDR19 (WD repeat domain 19)
- FGFR3 (fibroblast growth factor receptor 3)
- FGFR2 (fibroblast growth factor receptor 2)
- DYNC2LI1 (dynein cytoplasmic 2 light intermediate chain 1)
- SON (SON DNA and RNA binding protein)
- JAG1 (jagged canonical Notch ligand 1)
- SOST (sclerostin)
- BANF1 (barrier to autointegration nuclear assembly factor 1)
- CEP120 (centrosomal protein 120)
- DYNC2H1 (dynein cytoplasmic 2 heavy chain 1)
- IRF6 (interferon regulatory factor 6)
- GPC3 (glypican 3)
- CLCN7 (Cl-/H+ antiporter 7)
- GPX4 (glutathione peroxidase 4)
- SEC24D (SEC24 homolog D, COPII component)
- FLNB (filamin B)
- GLE1 (GLE1 RNA export mediator)
- SLC26A2 (solute carrier family 26 member 2)
- MEOX1 (mesenchyme homeobox 1)
- GMNN (geminin DNA replication inhibitor)
- IDUA (alpha-L-iduronidase)
- TCIRG1 (T cell immune regulator 1, ATPase H+ transporting V0 subunit a3)
- GPC4 (glypican 4)
- ORC4 (origin recognition complex subunit 4)
- PTCH1 (patched 1)
- GDF3 (growth differentiation factor 3)
- DYNC2I2 (dynein 2 intermediate chain 2)
- RUNX2 (RUNX family transcription factor 2)
- PCYT1A (phosphate cytidylyltransferase 1A, choline)
- ORC6 (origin recognition complex subunit 6)
- TRPV4 (transient receptor potential cation channel subfamily V member 4)
- HOXD13 (homeobox D13)
- IFT172 (intraflagellar transport 172)
- CDT1 (chromatin licensing and DNA replication factor 1)
- TNFSF11 (TNF superfamily member 11)
- TTC21B (tetratricopeptide repeat domain 21B)
- GDF6 (growth differentiation factor 6)
- IFT80 (intraflagellar transport 80)
- SMAD4 (SMAD family member 4)
